microRNA set: RPS15A
Species: Homo sapiens
Database: miEAA, NPInter mature

microRNAs (54):
- hsa-miR-100-5p
- hsa-miR-103a-2-5p
- hsa-miR-1200
- hsa-miR-1202
- hsa-miR-1282
- hsa-miR-129-2-3p
- hsa-miR-129-5p
- hsa-miR-1290
- hsa-miR-1322
- hsa-miR-133b
- hsa-miR-138-2-3p
- hsa-miR-146a-3p
- hsa-miR-146b-3p
- hsa-miR-146b-5p
- hsa-miR-1470
- hsa-miR-181a-2-3p
- hsa-miR-1827
- hsa-miR-185-3p
- hsa-miR-186-3p
- hsa-miR-190a-5p
- hsa-miR-190b-5p
- hsa-miR-1915-3p
- hsa-miR-198
- hsa-miR-19b-1-5p
- hsa-miR-203a-3p
- hsa-miR-2054
- hsa-miR-2115-3p
- hsa-miR-217-5p
- hsa-miR-223-3p
- hsa-miR-224-5p
- hsa-miR-27b-3p
- hsa-miR-297
- hsa-miR-29a-3p
- hsa-miR-29b-2-5p
- hsa-miR-29c-3p
- hsa-miR-3171
- hsa-miR-3187-3p
- hsa-miR-323b-3p
- hsa-miR-324-3p
- hsa-miR-342-3p
- hsa-miR-367-3p
- hsa-miR-377-3p
- hsa-miR-4252
- hsa-miR-4290
- hsa-miR-431-3p
- hsa-miR-455-3p
- hsa-miR-485-3p
- hsa-miR-556-3p
- hsa-miR-564
- hsa-miR-605-5p
- hsa-miR-642a-5p
- hsa-miR-665
- hsa-miR-7-2-3p
- hsa-miR-9-5p
